Organism: Canis lupus familiaris
Source: Gene Ontology annotations
Aspect: biological process
Evidence codes: IEA electronic annotation

Genes annotated directly (1):
- PTPRC (protein tyrosine phosphatase receptor type C): involved in, IEA

GO term: plasma membrane raft distribution
The process that establishes the spatial arrangement of membrane rafts within a plasma membrane.
Identifier: GO:0044855
Parent terms: is a membrane raft distribution; is a plasma membrane raft localization
